Gene list: oligosaccharyltransferase complex
Species: Homo sapiens
Database: Harmonizome dataset GO Cellular Component Annotations 2015
Description: A protein complex that is found in the endoplasmic reticulum membrane of eukaryotes and transfers lipid-linked oligosaccharide precursor to asparagine residues on nascent proteins. In yeast, the complex includes at least nine different subunits, whereas in mammalian cells at least three different forms of the complex have been detected. (Gene Ontology, GO_0008250)
Link: http://amigo.geneontology.org/amigo/term/GO:0008250
Set type: cellular component

Genes (10):
- MAGT1 (magnesium transporter 1)
- STT3B (STT3 oligosaccharyltransferase complex catalytic subunit B)
- DAD1 (defender against cell death 1)
- STT3A (STT3 oligosaccharyltransferase complex catalytic subunit A)
- RPN1 (ribophorin I)
- DDOST (dolichyl-diphosphooligosaccharide--protein glycosyltransferase non-catalytic subunit)
- OSTC (oligosaccharyltransferase complex non-catalytic subunit)
- TUSC3 (tumor suppressor candidate 3)
- KRTCAP2 (keratinocyte associated protein 2)
- RPN2 (ribophorin II)
